# PMC8058711-thnov11p5831s3.xls-Kegg up-KEGG SPLICEOSOME

Organism: Homo sapiens
Source: Enrichr library Rummagene signatures
Set type: gene sets mined from supplementary tables of open-access papers
Resource: https://rummagene.com/

Labelled up (131):
ACIN1, ALYREF, AQR, BCAS2, BUD31, CCDC12, CDC40, CDC5L, CHERP, CRNKL1, CTNNBL1, CWC15, DDX23, DDX39B, DDX42, DDX46, DDX5, DHX15, DHX16, DHX38, DHX8, EFTUD2, EIF4A3, HNRNPA1, HNRNPA1L2,
HNRNPA1L3, HNRNPA3, HNRNPC, HNRNPCL1, HNRNPCL2, HNRNPCL4, HNRNPK, HNRNPM, HNRNPU, HSPA1A, HSPA1B, HSPA1L, HSPA2, HSPA8, ISY1, ISY1-RAB43, LSM2, LSM3, LSM4, LSM5, LSM6, LSM7, LSM8, MAGOH, MAGOHB,
NAA11, NCBP1, NCBP2, NCBP2L, PCBP1, PHF5A, PLRG1, PPIE, PPIL1, PQBP1, PRPF18, PRPF19, PRPF3, PRPF31, PRPF38A, PRPF38B, PRPF4, PRPF40A, PRPF40B, PRPF6, PRPF8, PUF60, RBM17, RBM22, RBM25,
RBMX, SART1, SF3A1, SF3A2, SF3A3, SF3B1, SF3B2, SF3B3, SF3B4, SF3B5, SF3B6, SLU7, SMNDC1, SNRNP200, SNRNP27, SNRNP40, SNRNP70, SNRPA, SNRPA1, SNRPB, SNRPB2, SNRPC, SNRPD1, SNRPD2, SNRPD3,
SNRPE, SNRPF, SNRPG, SNRPGP15, SNU13, SNW1, SRSF1, SRSF10, SRSF2, SRSF3, SRSF4, SRSF5, SRSF6, SRSF7, SRSF8, SRSF9, SYF2, TCERG1, THOC1, THOC2, THOC3, TRA2A, TRA2B, TXNL4A, U2AF1,
U2AF2, U2SURP, USP39, WBP11, XAB2, ZMAT2

Study: PMC8058711
